# Adult Myelodysplastic Syndrome

Organism: Homo sapiens
Source: Harmonizome dataset DisGeNET Gene-Disease Associations
Set type: disease
Association: gene-disease associations curated from genetic association studies
Measurement: genetic association by data aggregation from genome-wide association and other genetic association studies

Genes (306):
ANKRD28, CTNNA1, DNMT3A, PPM1D, HLA-A, ZMYND10, TP53, FANCB, AIMP2, NSD3, MPO, ISG20, ERCC2, TNFRSF10B, TFR2, UBE2N, DICER1, MRPL28, MYD88, AR, CDKN2B, MEIS1, RPS14, GP9, WT1,
TIFAB, PCBP4, ATN1, CALCA, RPL23, ANKRD26, U2AF1, PIK3CG, CXCR4, EBF1, THPO, HAVCR2, EZH2, GLI1, COLEC10, NLRP3, PAFAH1B1, BCR, ATF7IP, CSF3, FRYL, AP5M1, GOT1, PURB, TET2,
CEBPA, RARA, BCL2, PARP1, HMGB1, IL3RA, HAMP, TRIB2, HOXD13, NCAM1, RGPD2, BRD4, PDE4A, GRAP2, GFI1B, TERT, SUB1, CD38, CLEC12A, HLA-DRB1, GEM, MYOM2, TP73, NQO1, MMP9,
CDKN2A, CRK, SLC17A5, MVD, LYL1, IRS2, SF3B1, CSF3R, GPX3, TNF, BCL2L10, IL2, JAK2, TIE1, SFTPA1, PCM1, SBDS, RARS1, PCNA, HFE, XRCC1, DROSHA, DLK1, MAML2, FOXP1,
FLT3, ABCB1, CD34, CHGB, POLDIP2, CD59, CTAG1B, ABL1, CIB2, TWIST1, MAPK1, IRF1, DDIT3, HDAC9, AURKA, MARCHF1, ERFE, MAPK14, S100A9, PDCD6, CTC1, CTAG1A, DERL1, PIAS2, FOS,
HLA-DPB1, SALL4, TOP2A, AURKB, MLF1, NRAS, KRAS, KDM6B, AGFG2, KIT, YWHAE, CREBBP, CD6, PURA, TNFSF10, PIK3CA, TP63, SLC29A1, GATA2, POGLUT1, WRN, CYP3A4, SCT, ID4, TRIM33,
ASXL1, TGFBR2, IRAK1, MMP2, SIRT1, CTNNB1, MLLT11, MEFV, SLC25A37, ERCC6, SETD2, HIPK2, SIPA1, SPARC, IDH2, ETS1, FHL2, DNMT1, ANGPT2, NF1, FECH, GSTM1, SRSF2, RIT1, CD36,
RPS19, IDH1, SLU7, SCN4A, BCOR, MXD1, MDM2, HBA1, GH1, NME4, DDX41, HOXA9, CXXC4, PAG1, IL2RA, AHSA1, MPL, CD44, STMN1, NUP98, FANCD2, CASP5, TBC1D9, DAPK1, FBXL5,
RAD51, GLIPR1, EIF4E, CHEK2, THY1, CXCL8, DDX10, CSF2, DLX4, ATRX, FLT1, ABAT, CSF1R, HSPA9, COMMD3-BMI1, FHIT, TCF21, RBM45, CCR7, TPMT, HIF1A, RUNX1T1, HPGDS, ATG3, SOX7,
TNFRSF10A, GFI1, S100A8, PLCB1, PSIP1, SLC7A5, RRM2B, SOCS1, ITGA2B, GATA1, PIK3CB, ZRSR2, TRIB1, THBD, ARHGAP26, ETV6, AMACR, MECOM, NXT1, CALR, GDE1, MAD1L1, IL10, PIK3CD, ITGB3,
APAF1, SETBP1, RUNX1, ACSL5, ATG7, CDKN1C, OPRK1, GSTT1, XRCC2, EVPL, CCND1, KITLG, ACSL6, MAPK8, NOP2, TGFB1, FASLG, CSNK1A1, OPN1LW, SEMG1, PRDM2, ARHGAP24, DAB2, G6PC3, STAT3,
CD14, CDH1, VPS51, GPR68, CD55, UROS, ZBTB17, BMI1, ZMAT4, BRCC3, SPAG6, EGR1, PAK1, TSHZ2, CNTNAP1, HBA2, MYB, EPO, RNF19A, HRAS, KMT2A, CRBN, SUZ12, LIG4, IL3,
CFLAR, MNDA, KIR3DL1, CHST9, ALK, NPM1

Link: https://www.disgenet.org/browser/0/1/0/C3900098
